Therapeutic Target Database, clinical trial target

Drugs by highest clinical status
Phase 2: AG-858; AEG-33773 (inhibitor)
Phase 1: Enkastim-ev (modulator); Minnelide 001 (modulator); BRX-005 (modulator); Minnelide (inhibitor); AG-707 (modulator); H-103 (modulator)
Discontinued in Phase 2: Bimoclomol (modulator); NK-1001 (modulator)
Investigative: NSC-119910 (inhibitor); NSC-119911 (inhibitor); NSC-119913 (inhibitor); ELLAGIC ACID (inhibitor)

Function: In unstressed cells, is present in a HSP90-containing multichaperone complex that maintains it in a non-DNA-binding inactivated monomeric form. Upon exposure to heat and other stress stimuli, undergoes homotrimerization and activates HSP gene transcription through binding to site-specific heat shock elements (HSEs) present in the promoter regions of HSP genes. Activation is reversible, and during the attenuation and recovery phase period of the HSR, returns to its unactivated form. Binds to inverted 5'-NGAAN-3' pentamer DNA sequences. Binds to chromatin at heat shock gene promoters. Plays also several other functions independently of its transcriptional activity. Involved in the repression of Ras-induced transcriptional activation of the c-fos gene in heat-stressed cells. Positively regulates pre-mRNA 3'-end processing and polyadenylation of HSP70 mRNA upon heat-stressed cells in a symplekin (SYMPK)-dependent manner. Plays a role in nuclear export of stress-induced HSP70 mRNA. Plays a role in the regulation of mitotic progression. Plays also a role as a negative regulator of non-homologous end joining (NHEJ) repair activity in a DNA damage-dependent manner. Involved in stress-induced cancer cell proliferation in a IER5-dependent manner. Function as a stress-inducible and DNA-binding transcription factor that plays a central role in the transcriptional activation of the heat shock response (HSR), leading to the expression of a large class of molecular chaperones heat shock proteins (HSPs) that protect cells from cellular insults' damage.
Class: Heat shock protein
Synonyms: Heat shock 70 kDa protein; HSP72; HSP70
Gene: HSPA1A; HSPA1B
Target: Heat shock protein 70 (HSP70)
